# GOBP_DNA_INTEGRITY_CHECKPOINT_SIGNALING

Organism: Homo sapiens
Source: MSigDB 2026.2.Hs, GO biological process

DNA integrity checkpoint signaling

Members (121):
LYN, TTI2, RFC5, TICRR, TSNAX, CDC5L, CDKN1A, BRCA2, TAOK3, FBXO4, SETMAR, BARD1, RBX1, RFC3, CDK2, RHNO1, WDR76, MRNIP, TIMELESS, NAE1, E2F1, NBN, RINT1, BABAM2, UIMC1,
CHEK1, PRKDC, CDC14B, FEM1B, CDC6, EME1, DTL, TELO2, RPA4, ZNF830, RFC4, CLOCK, CDT1, PLK1, CHEK2, NEK11, DNA2, RAD1, ATRIP, BABAM1, CDC45, HINFP, RAD9A, RAD9B, ABRAXAS1,
DGKZ, BRSK1, CEP63, FZR1, EIF2AK4, RAD51, PRPF19, INTS7, TRIM39, SDE2, EME2, CRY1, FOXN3, CDC7, TP53BP1, FBXO6, CDK5RAP3, RAD17, ATR, ERCC6, GNB1L, MUS81, CCAR2, USP28, DBF4,
TP53, BRCA1, DOT1L, MBTPS1, TIPIN, RFWD3, RFC2, IER3, SKP1, TRIAP1, FANCD2, MAP3K20, DONSON, CDK1, TOPBP1, BRD4, PPP1R10, UFL1, TAOK2, TAOK1, BLM, HUS1, CUL1, BRIP1, BRCC3,
HUS1B, CCND1, NOP53, NEK1, CLSPN, STK38, H2AX, MUC1, ATF2, ATM, ETAA1, RPA2, TIPRL, DTX3L, TTI1, FBXO31, MRE11, MDC1, RPS27L, PARP9, WAC

Exact source: GO:0031570
